Organism: Homo sapiens
Source: DisGeNET, all sources
Class: Disease or Syndrome

Score 0.3 or more (1):
ITM2B

Score below 0.1, mostly text-mined (9):
CST3 CRHR2 GPC1 GSN MAPT PRNP PSEN1 PSEN2 TARDBP

Disease: CEREBRAL AMYLOID ANGIOPATHY, ITM2B-RELATED, 1
UMLS: C1867773
